FOXD4L6 (forkhead box D4 like 6)
Homo sapiens, ChEA3 tissue library, other lower GI

Content: genes co-expressed with the factor in samples of this tissue

Co-expressed genes (300):
AC079781.8, HMGB1P38, AC007390.4, OR4D1, CCT8L2, BRIX1P1, KRT19P3, CABP5, RP11-795H16.2, SMCP, VTI1BP1, RP11-822E23.4, PHB1P5, C11orf91, RP11-54D18.4, RPL7AP26, RP11-325P15.2, RP11-477G18.2, BCLAF1P1, NPM1P18, RPL5P32, RP11-1166P10.7, CYLC2, FIMP1, AP000354.2,
RP11-307E17.9, RP3-445O10.1, UBA52P5, ATP5MC1P4, DUSP21, HMGB1P4, KRTAP5-1, GOLGA8VP, CTD-2014N11.1, TAFA3, UROC1, GLULP6, SETP7, SNX19P1, RARRES2P10, SAP18P1, SP7, KNCN, AC104308.2, KRT32, RPS20P35, YWHABP1, RPL12P23, AC016717.1, RP11-281J9.1,
RPSAP5, RP1-159M24.1, FOXD4L1, RPL21P2, RP11-359E7.3, MAP2K1P1, RBM43P1, EEF1B2P1, PRTN3, RP11-185N2.1, KRT18P62, IFITM5, AL021546.6, RHEBP2, RP11-440D17.6, TRHR, RP3-355L5.3, RP11-134F2.7, TERB2, RP11-681N23.1, SLC25A6P4, RP11-170N16.1, RPL34P26, RPL7AP58, RP11-275I14.2,
RP11-346D6.4, RP11-1109M24.13, ACTG1P23, FAHD2B, FNDC8, RPS6P2, HNRNPA1P42, PBX4, RPL13P, GPX1P2, RPL35AP32, RPL7L1P11, AC002366.3, HBQ1, RP3-323K23.3, MTATP6P3, KLF2P4, RP1-228H13.1, XXBAC-B33L19.15, CEND1, Z83313.1, RPS26P56, RPL12P10, UPF3AP2, RPL10AP3,
GAPDHP59, EIF3FP3, RP11-448G4.2, RP11-356M20.2, GSC, AURKC, SPATC1, RPS7P14, INS-IGF2, CTD-2313D3.1, H2AC7, AC008155.1, AC096649.1, RP13-1032I1.10, RP1-169K13.3, CTD-2290C23.1, RP11-196I18.3, CLLU1, RP11-299L17.1, PFN4, RP11-10L12.2, SERPINB11, RPL21P32, KCNE2, GOLGA6L3P,
RP11-359H3.1, RPL9P3, ANKK1, NPIPB6, EGFL6, RP11-229P13.27, GAPDHP32, HSD17B7P2, ATP5F1AP7, ENY2, RP11-756P10.3, OR4F5, OFD1P11Y, AC019178.2, VENTXP3, AC007679.1, TRAPPC2P2, RP11-566K19.9, ABHD17AP4, RP11-428G5.1, RP11-366M4.17, RP13-926M18.1, RP11-123C21.2, ZNF859P, RPL7P7,
OR2D3, P2RX6P, EFCAB3, RP1-308E4.1, RP11-718B12.5, RP11-829H16.2, AC004461.4, KLF3P1, DAP3P2, RP11-359I18.1, CBLN1, AC108448.2, CD300E, AC016712.2, PTP4A2P1, RP11-73M18.2, FRG2C, RPL11P5, ATF4P4, RP11-366M4.2, RPL7P44, TCF24, RPL13AP2, RPL21P54, GPC2,
RP11-369K16.1, CTC-232P5.4, BP-2171C21.6, RPL21P8, HMGB2P1, RP11-467L19.8, C20orf202, DPRXP4, OR7A19P, RPL7AP30, MAGOHB, RP11-133K1.1, NFE2, CCDC177, CRIPTO3, TMEM185AP1, COX7BP1, PABPC1P1, CTC-260F20.3, UBA52P6, AC083899.3, HMGB1P5, RP11-156P1.2, RP11-696L21.2, POM121L6P,
FBXW4P1, EMBP1, ISLR2, TASP1, LINGO1, RP11-468E2.6, TAF3, BANF1P3, KRT36, RPL9P29, CTC-512J14.7, UTS2, FAM209A, HSPD1P1, PRSS44P, GUSBP5, RPS4XP1, RP11-487I5.4, ASTL, POLR2MP1, PUS3, RPS26P52, NGF, RBIS, RARRES2P1,
MFSD2B, RPS19, UBE2CP3, AIMP1P1, ERH, PSMG2, RP3-455J7.3, AC008268.2, HMGN1P15, RP11-480G7.2, MED31, GAR1, AC138517.6, RPL22P19, GTPBP4, SRRM1P3, CMTM5, C9orf43, ELFN1, CTC-444N24.9, RPS3AP15, C11orf65, PMS2P5, RP1-217P22.2, CRABP1,
DKKL1, TRPM1, ATP1B2, RPL7AP33, PNKP, CCT6B, AC017035.2, MTCO2P19, AC093142.2, OACYLP, AC012501.3, NMB, SLC17A7, RAMAC, AC005077.7, TUBA5P, GAPDHP21, RP11-844G16.1, RP11-734J24.1, ZBTB7A, RP5-1056L3.3, ODAD3, CAND2, RP11-266L9.4, METTL23,
SNW1, FHP1, NRIP2, RP3-340B19.2, H1-8, RP4-682C21.2, RILPL2, TREX2, LRRC71, AC055733.1, MEX3A, SNRPG, RPL26P19, DNAJC2, RPL12P12, RP11-181C21.4, NUCB2, RP11-677N16.1, TCAM1P, EFHB, LARP7, RPS3AP44, RHOQP1, UFSP2, H2BW2
